# response to electrical stimulus involved in regulation of muscle adaptation

Organism: Mus musculus
Source: Gene Ontology annotations
Aspect: biological process
Evidence codes: ISO sequence orthology; ISS sequence or structural similarity

Any process that results in a change in state or activity of a cell or an organism (in terms of movement, secretion, enzyme production, gene expression, etc.) as a result of an electrical stimulus. This process occurs as part of the regulation of muscle adaptation.

Genes annotated directly (3):
- Fbxo32 (F-box protein 32): involved in, ISO
- Myog (myogenin): involved in, ISS; ISO
- Trim63 (tripartite motif-containing 63): involved in, ISS; ISO

Identifier: GO:0014878
Parent terms: is a response to electrical stimulus; part of regulation of muscle adaptation
